germ ring
Danio rerio, FishEnrichr library Anatomy GeneRIF Predicted zscore

Set type: genes predicted for the term from their co-expression with genes already linked to it

Genes (62):
smo, vrtn, apela, pou5f3, smarca4a, msgn1, foxa2, vox, ccnd1, ctcf, irx7, chrd, gpc4, metap2b, yap1, tdgf1, her1, etv4, fgfr1a, nom1, fgf3, hdac1, dld, sae1, gsc,
amotl2a, wnt5b, lamb1a, bmp2b, fgf8a, rac1a, dvl2, stm, fbl, tp53, foxi1, ddx39ab, sall4, cdx4, sox11b, hes3, foxa3, noto, sox32, tbx16, cyp26a1, otx2a, ddx27, etv5b, vangl2,
tbxta, her7, snai1a, rbmx, sfrp1a, alcamb, wnt8-2, crabp2b, fzd7b, akap12b, her8a, wls
